choline kinase activity
Gallus gallus, Gene Ontology annotations

Catalysis of the reaction: ATP + choline = ADP + choline phosphate + 2 H+.

Identifier: GO:0004103
Parent terms: is a kinase activity; is a phosphotransferase activity, alcohol group as acceptor
Aspect: molecular function
Evidence codes: IBA biological aspect of ancestor; IEA electronic annotation

Genes annotated directly (1):
- CHKA (choline kinase alpha): enables, IEA; IBA
